Muller glia precursor cell, Retina
Homo sapiens, CellMarker 2.0

Papers: Identification of CD44 as a cell surface marker for Muller glia precursor cells. Journal of neurochemistry 2010 (PMID 20969572)
Tissue: Retina
Condition: normal

Marker genes (1):
- CD44 (CD44 molecule (IN blood group)): experiment (PMID 20969572)
